# Zic1 (zinc finger protein of the cerebellum 1)

Organism: Mus musculus
Source: DoRothEA, low-confidence levels D and E
Confidence scale: A (highest, curated) to E (lowest, predicted from motifs or co-expression)

Confidence E, positive mode of regulation (866):
1600012H06Rik, 1700113H08Rik, 3425401B19Rik, 9130401M01Rik, 9430015G10Rik, A4galt, Aanat, Aatk, Abcc1, Abcg1, Abhd12b, Abl1, Abraxas2, Abtb3, Acads, Acap3, Acp4, Acsl1, Actb, Actl6b, Actr3, Acy3, Adarb1, Adcy3, Adgra2,
Adgrg2, Adprs, Adss1, Aebp1, Agap1, Agxt, Ak7, Akap1, Akna, Alg5, Alg9, Alx3, Amdhd2, Amer2, Ammecr1, Ampd2, Anapc2, Angptl8, Ank1, Ank3, Ankrd17, Ankrd23, Ankrd24, Anks1b, Ap3s1,
Ap4s1, Apaf1, Aplf, Apoc1, Apoe, App, Aqp2, Arhgap22, Arhgap9, Arhgef10l, Armcx2, Arnt2, Arpp21, Arsg, Atg10, Atp11c, Atp1a2, Atp1a3, Atp2a1, Atp2b2, Atp4b, Atp5f1d, Atp6v1c2, Atp7a, Atp8b3,
AU022252, Axin1, B3gnt2, B4galnt3, B4galt6, Bag2, Bahcc1, Baiap3, Bambi, Barhl2, Batf, Baz1a, Bcan, Bcar1, Bcl2l13, Bcl6b, Bcl7b, Bex3, Bex4, Bex6, Bhlhb9, Bhmt2, Bid, Bik, Bnip3l,
Brca1, Brwd1, Btbd2, Bzw1, Ca10, Ca3, Cachd1, Cacna1c, Cacna1g, Cacnb2, Cacng3, Cacng7, Cactin, Calml3, Caln1, Camk2a, Camk2b, Camkv, Capn11, Capzb, Card10, Cars2, Casp6, Cbln1, Ccdc154,
Ccdc24, Ccdc3, Ccdc71, Ccl24, Cd63, Cd8a, Cdc34, Cdc34b, Cdh15, Cdh16, Cdhr1, Cdip1, Cdk10, Cdk3, Cdk5r2, Cdk6, Cebpg, Cecr2, Cemip2, Cenpo, Cep164, Cep55, Cerk, Ces3a, Ces3b,
Cetn1, Cfap410, Cfap77, Chd2, Chd4, Chd5, Chl1, Chmp2a, Chn2, Cimap1a, Cimap1d, Ckm, Clcnka, Clcnkb, Cln8, Clvs2, Cmbl, Cmip, Cntn2, Cntnap4, Col18a1, Col20a1, Col2a1, Cox6a2, Cpeb2,
Cplx2, Cpne6, Cpsf2, Cracdl, Crtc3, Cryaa, Cryz, Csk, Ctdp1, Ctdsp1, Ctdsp2, Cttn, Ctxn1, Cyba, Cyp4a10, Cyp4a30b, Cyp4a31, Cyp4a32, Cys1, Cytl1, D1Pas1, Dao, Dcdc2a, Dct, Dctn5,
Dcun1d1, Ddit3, Ddx11, Ddx3x, Dennd1b, Depdc5, Dgke, Dgkq, Diras2, Dkk3, Dmbt1, Dmgdh, Dmkn, Dnaaf1, Dnah17, Dnajc13, Dnajc28, Dnajc6, Dnm1l, Dock6, Dock8, Dpep1, Dpp6, Dpysl2, Dpysl4,
Dpysl5, Drc11, Dusp15, Dusp4, Dut, Dynll2, Ece1, Edar, Edem2, Eef1d, Eeig1, Eif3b, Eif3m, Eif4g3, Elovl5, Elovl6, Elp3, Eml2, Epn2, Eps8l1, Erbb3, Esco1, Espl1, Esrp2, Etnppl,
Etv4, Etv5, Evc2, Ewsr1, Fabp7, Fam110a, Fam114a1, Fam120c, Fam3a, Fam47e, Fam89a, Fasn, Fbxl20, Fbxl5, Fbxo41, Fer1l5, Fgfrl1, Fkbp2, Flad1, Flnc, Fndc3a, Foxg1, Foxn1, Foxn3, Foxred1,
Frs3, Fstl3, Fstl5, Ftsj3, Fut9, Fxyd7, Fzd10, Gabbr2, Gabra1, Gabra5, Gabra6, Gabrd, Gad2, Galnt9, Gas2, Gas7, Gata2, Gba2, Gdf2, Gdnf, Gfap, Gfi1, Gh, Gigyf2, Gins4,
Glb1l2, Glb1l3, Glce, Gli3, Gmeb2, Gnal, Gng3, Gpbp1, Gpld1, Gpm6b, Gpr108, Gpr158, Gpr39, Gprasp2, Grb2, Grhl1, Gria2, Gria4, Grik3, Grik4, Grik5, Grin1, Grm3, Grm4, Grm8,
Grsf1, Gse1, Gsn, Gtf2f1, Hao1, Herc2, Hexim2, Hhatl, Hip1r, Hipk2, Hira, Hlf, Hmbs, Hmx3, Hoxb8, Hps3, Hs6st2, Id2, Iffo1, Igsf9b, Il11, Il17b, Il17rb, Il27, Il4ra,
Inppl1, Insyn2a, Irf5, Irs4, Irx6, Islr2, Itgb8, Itsn1, Jade2, Jarid2, Jph3, Jund, Kcnc1, Kcnc4, Kcne1, Kcnj11, Kcnj12, Kcnj3, Kcnj9, Kcnk2, Kcnq1, Kcnq2, Kif13b, Kif17, Kif5a,
Klf10, Klf11, Klf13, Klf15, Klhl29, Klhl41, Kpna1, Kras, Krt73, Krtap1-3, Krtap1-4, Krtap10-10, Krtap10-4, Krtap12-1, Krtap3-2, Krtap3-3, Krtap5-2, Krtap9-3, Krtcap2, Kyat1, L3hypdh, L3mbtl1, Lamc2, Lamtor2, Larp7,
Layn, Lbx2, Lcn8, Lep, Lgi4, Liat1, Limch1, Lims2, Litaf, Lmntd1, Lmo7, Lmod2, Lpin2, Lrch1, Lrp3, Lrrc15, Lrrc27, Lrrc36, Lrrc37a, Lrrc4b, Lrrc73, Lrrc8a, Lrrk1, Lss, Ltf,
Lvrn, Maea, Mageb4, Map2k3, Map4k1, Mapk8, Mapkbp1, Mb, Mbd3, Mbip, Mcf2l, Mcm8, Mcrs1, Med22, Med30, Mef2d, Megf10, Memo1, Mesp1, Mettl14, Mfge8, Mgat5b, Mia, Micall2, Mideas,
Mief1, Mill1, Mill2, Minar1, Mlc1, Mllt6, Mlx, Mmd2, Mmel1, Mmp15, Mmp17, Mms19, Mobp, Morn4, Mpped1, Mroh1, Mrpl34, Mrpl40, Ms4a6b, Ms4a6c, Ms4a6d, Msmp, Msrb1, Mt3, Mtarc2,
Mtg2, Mustn1, Mvb12a, Mybpc1, Myf6, Myl1, Myl2, Myl3, Myl7, Myom2, Naa35, Napa, Nat9, Nav1, Nbea, Ncln, Ndrg4, Nedd1, Nefl, Nek8, Nell1, Neurod1, Neurod2, Nfasc, Nfatc4,
Nfia, Nhs, Nhsl3, Nktr, Nkx6-1, Nme2, Nol3, Nol4, Nol4l, Nol6, Nol8, Nptx1, Nr2c2, Nrsn1, Nsd2, Nsmf, Ntmt1, Nudt18, Nyap1, Oat, Obscn, Obsl1, Ocln, Olfm1, Opalin,
Optn, Or9i1, Or9i14, Or9i1b, Orc2, Oscp1, Ovol2, Ovol3, Pa2g4, Pacs1, Paics, Papln, Paqr4, Parp10, Pax5, Pbld1, Pbld2, Pcnx3, Pcolce, Pde4a, Peli3, Pet117, Pfkfb3, Phf12, Phf19,
Pif1, Pigg, Pim2, Pinlyp, Plcd1, Plec, Plekhh1, Plekhj1, Plp1, Plxnb2, Pmaip1, Pmepa1, Pnkd, Pnlip, Pnpla6, Poldip3, Polr2j, Pomgnt1, Popdc1, Pou3f3, Ppat, Ppfibp2, Ppm1j, Ppp1r12c, Ppp1r1b,
Ppp2r5c, Prdm8, Prickle4, Prkag2, Prkar1b, Prkcz, Prkd2, Prmt1, Prmt2, Prps2, Prr22, Prss22, Prxl2b, Psmc5, Psmd6, Psmg3, Ptcd2, Ptch2, Ptgir, Pth2r, Ptk2b, Ptp4a3, Ptpn18, Ptpn7, Ptpre,
Pusl1, Pvalb, Pxdc1, Pxn, Pycr1, R3hcc1, R3hdm2, Rab11fip3, Rab11fip5, Rab22a, Rab26, Rab30, Rab34, Rac2, Rad52, Rai2, Ranbp10, Rapgefl1, Rara, Rasl11b, Rassf4, Rassf8, Rbfox1, Rbks, Rbmx2,
Rbpjl, Rer1, Resf1, Rexo1, Rexo4, Rfng, Rfx3, Rgs11, Rgs12, Rhbdl1, Rnf11, Rnf223, Rock2, Rorc, Rph3a, Rpl18a, Rpl30, Rpl4, Rrm2, Rrs1, Rxrb, Ryr1, S100a3, Sae1, Sat2,
Sbno1, Scg3, Scn1b, Scn2a, Scx, Sdc3, Setd2, Setd7, Sez6l, Sgk2, Sh3bgrl3, Sh3bp4, Sh3gl3, Sh3glb2, Shbg, Shd, Shfl, Sigirr, Slc12a5, Slc12a6, Slc15a3, Slc16a12, Slc25a19, Slc25a45, Slc29a1,
Slc29a2, Slc2a12, Slc32a1, Slc33a2, Slc38a12, Slc44a2, Slc6a12, Slc8a2, Slc8b1, Slco1a1, Slco1a4, Slco1a5, Slco1a6, Slco1c1, Slx1b, Smad7, Smarca4, Smim10l2a, Smn1, Smox, Smpd4, Smyd1, Snap25, Snca, Sncb,
Snx14, Snx8, Sorbs3, Sox18, Spag4, Spata20, Spg21, Spock3, Sra1, Srcin1, Srgap2, Srpk3, Ssbp4, Ssh3, Ssna1, St3gal3, St8sia3, Stag1, Stard3, Stk25, Stk3, Stk32c, Stk33, Stmn1, Stmn2,
Stmn4, Stoml1, Stx1b, Stx2, Stx4a, Sugp1, Sult4a1, Susd2, Suv39h2, Syn1, Syndig1l, Syngap1, Syngr3, Syt1, Syt13, Syt4, T, Taf1c, Taf4, Tagln3, Tas1r2, Tbc1d1, Tbc1d23, Tbccd1, Tbl1xr1,
Tcerg1l, Tcirg1, Tdrd7, Tedc2, Terb1, Tes3-ps, Tgif2, Them4, Thoc6, Thsd7b, Tiam1, Timm13, Tlcd3a, Tle5, Tlr9, Tmc6, Tmcc1, Tmeff2, Tmem135, Tmem147, Tmem151b, Tmem164, Tmem179, Tmem235, Tmem63a,
Tmem9b, Tmsb10, Tnfrsf11a, Tnks, Tnp2, Tns2, Tob2, Tomm20l, Top2a, Tpst2, Tpx2, Traf3ip3, Trappc1, Trdn, Trim13, Trim41, Trim46, Tsnaxip1, Tspear, Tssc4, Ttc28, Ttc36, Ttc9, Ttll9, Tubb3,
Tubb5, Tyro3, Ube2c, Ubl4a, Ubtd1, Ubtf, Uhrf1, Unc13d, Ush1c, Ush1g, Usp36, Vapa, Vash1, Vasn, Vdac1, Vezf1, Vgf, Vopp1, Vsnl1, Vwa5b2, Washc2, Wdr18, Wdr27, Wdr5, Wdr59,
Wdr90, Wfdc5, Whr1, Wif1, Wnk2, Wnt16, Wnt3a, Wwp2, Xcl1, Xkr9, Ypel5, Ywhab, Zbtb1, Zbtb25, Zbtb32, Zbtb33, Zbtb44, Zbtb7c, Zc4h2, Zdhhc11, Zdhhc9, Zfand6, Zfp202, Zfp266, Zfp286,
Zfp382, Zfp512b, Zfp646, Zfp655, Zfp668, Zfp78, Zfp90, Zfp961, Zhx1, Zic2, Zic4, Zic5, Zmynd8, Zscan25, Zswim7, Zwilch
